Organism: Homo sapiens
Source: DisGeNET, curated associations
Class: Disease or Syndrome

Associated genes (6):
- PTPN11 (protein tyrosine phosphatase non-receptor type 11): score 0.70; CTD, GENOMICS_ENGLAND, UNIPROT; 16 papers
- RAF1 (Raf-1 proto-oncogene, serine/threonine kinase): score 0.50; CTD, GENOMICS_ENGLAND; 1 papers
- BRAF (B-Raf proto-oncogene, serine/threonine kinase): score 0.30; GENOMICS_ENGLAND; 1 papers
- EPHA2 (EPH receptor A2): score 0.30; CTD; 1 papers
- MAP2K1 (mitogen-activated protein kinase kinase 1): score 0.30; GENOMICS_ENGLAND; 1 papers
- PTEN (phosphatase and tensin homolog): score 0.30; CTD; 1 papers

Disease: Leopard Syndrome 1
UMLS: C4551484
